positive regulation of hematopoietic progenitor cell differentiation
Macaca mulatta, Gene Ontology annotations

Any process that activates or increases the frequency, rate or extent of hematopoietic progenitor cell differentiation.

Identifier: GO:1901534
Synonyms: activation of haematopoietic progenitor cell differentiation; activation of haemopoietic progenitor cell differentiation; positive regulation of haematopoietic progenitor cell differentiation; positive regulation of haemopoietic progenitor cell differentiation; positive regulation of hemopoietic progenitor cell differentiation; up regulation of haematopoietic progenitor cell differentiation
Parent terms: is a positive regulation of cell differentiation; is a regulation of hematopoietic progenitor cell differentiation
Regulates: positively regulates hematopoietic progenitor cell differentiation
Child terms with annotated genes: positive regulation of hematopoietic stem cell differentiation (1); positive regulation of lymphoid progenitor cell differentiation (3)
Aspect: biological process
Evidence codes: IEA electronic annotation

Genes annotated directly (2):
- DHX36 (DEAH-box helicase 36): involved in, IEA
- FOXC1 (forkhead box C1): involved in, IEA

Further genes annotated to more specific terms (3):
- NUDT21 (nudix hydrolase 21)
- ZNHIT1 (zinc finger HIT-type containing 1)
- ZBTB1 (zinc finger and BTB domain containing 1)
